GO term: negative regulation of cell-substrate adhesion
Species: Sus scrofa
Database: Gene Ontology annotations
Description: Any process that decreases the frequency, rate or extent of cell-substrate adhesion. Cell-substrate adhesion is the attachment of a cell to the underlying substrate via adhesion molecules.
Identifier: GO:0010812
Parent terms: is a negative regulation of cell adhesion; is a regulation of cell-substrate adhesion
Regulates: negatively regulates cell-substrate adhesion
Child terms with annotated genes: negative regulation of cell-matrix adhesion (22); negative regulation of substrate adhesion-dependent cell spreading (7)
Aspect: biological process
Evidence codes: IEA electronic annotation

Genes annotated directly: involved in, IEA (8):
- DMTN (dematin actin binding protein)
- WNT1 (Wnt family member 1)
- FZD7 (frizzled class receptor 7)
- NOTCH1 (notch receptor 1)
- RHOA (ras homolog family member A)
- ME3 (malic enzyme 3)
- SPOCK1 (SPARC (osteonectin), cwcv and kazal like domains proteoglycan 1)
- LOC100152566 (N-acetyllactosaminide beta-1,6-N-acetylglucosaminyl-transferase)

Further genes annotated to more specific terms (26):
ACER2, ADAM15, AP1AR, APOD, CDKN2A, CUL5, DLC1, DUSP22, GBP1, GDPD2, HOXA7, ITGB1BP1, JAG1, KANK1, MELTF, MMP12, NEXMIF, PHLDB2, PLET1, RAB40C, RASA1, RNF7, SEMA3E, SERPINE1, TACSTD2,
THBS1
